# CUCCCAA

Organism: Mus musculus
Source: miEAA, miRBase Seed family mature

microRNAs (2):
mmu-miR-150-5p, mmu-miR-5127
